# mitochondrial ribosome assembly

Organism: Mus musculus
Source: Gene Ontology annotations
Aspect: biological process
Evidence codes: IBA biological aspect of ancestor; IEA electronic annotation; IMP mutant phenotype; ISO sequence orthology; ISS sequence or structural similarity

The aggregation, arrangement and bonding together of the mitochondrial ribosome and of its subunits.

Genes annotated directly (7):
- Mterf3 (mitochondrial transcription termination factor 3): involved in, IBA
- Mpv17l2 (MPV17 mitochondrial membrane protein-like 2): involved in, IEA; ISO
- Noa1 (nitric oxide associated 1): involved in, IMP PMID:21118999
- Ngrn (neugrin, neurite outgrowth associated): involved in, ISS; IBA; IEA; ISO
- Mterf4 (mitochondrial transcription termination factor 4): acts upstream of or within, IMP PMID:21531335 | involved in, IBA; IEA
- Mrps2 (mitochondrial ribosomal protein S2): involved in, ISS; IEA; ISO
- Rcc1l (reculator of chromosome condensation 1 like): involved in, IBA

Further genes annotated to more specific terms (22):
Ddx28, Dhx30, Eral1, Fastkd2, Gm55359, Gtpbp10, Gtpbp6, Gtpbp8, Malsu1, Mcat, Mettl15, Mettl17, Mrm2, Mrm3, Mtg1, Mtg2, Ndufab1, Nsun2, Nsun4, Rbfa, Tfb1m, Tufm

Identifier: GO:0061668
Parent terms: is a ribosome assembly
Child terms with annotated genes: mitochondrial small ribosomal subunit assembly (9); mitochondrial large ribosomal subunit assembly (18)
